GO term: eye pigmentation
Species: Mus musculus
Database: Gene Ontology annotations
Description: Establishment of a pattern of pigment in the eye of an organism.
Identifier: GO:0048069
Parent terms: is a developmental pigmentation
Child terms with annotated genes: eye pigment metabolic process (1)
Aspect: biological process
Evidence codes: IEA electronic annotation; IMP mutant phenotype; ISO sequence orthology

Genes annotated directly (13):
- Mitf (melanogenesis associated transcription factor): involved in, IMP PMID:18715234
- Dct (dopachrome tautomerase): involved in, IMP PMID:18715234
- Atp6ap2 (ATPase, H+ transporting, lysosomal accessory protein 2): involved in, IEA; ISO
- Vhl (von Hippel-Lindau tumor suppressor): acts upstream of or within, IMP PMID:22627278
- Bloc1s6 (biogenesis of lysosomal organelles complex-1, subunit 6, pallidin): involved in, IMP PMID:18715234
- Lyst (lysosomal trafficking regulator): involved in, IMP PMID:18715234
- Hps1 (HPS1, biogenesis of lysosomal organelles complex 3 subunit 1): acts upstream of or within, IMP PMID:21052544 | involved in, IMP PMID:18715234
- Tyrp1 (tyrosinase-related protein 1): involved in, IMP PMID:18715234
- Slc24a5 (solute carrier family 24, member 5): involved in, ISO PMID:23364476
- Gabrb3 (GABRB3, gamma-aminobutyric acid type A receptor subunit beta 3): acts upstream of or within, IMP PMID:28009282
- Hps3 (HPS3, biogenesis of lysosomal organelles complex 2 subunit 1): involved in, IMP PMID:18715234
- Tyr (tyrosinase): involved in, IMP PMID:18715234; IEA
- Rab38 (RAB38, member RAS oncogene family): involved in, IMP PMID:18715234

Further genes annotated to more specific terms (1):
- Grk3 (G protein-coupled receptor kinase 3)
